Organism: Homo sapiens
Source: Harmonizome dataset CTD Gene-Chemical Interactions
Set type: chemical
Association: gene-chemical associations by manual literature curation
Measurement: association by literature curation

Genes (104):
- ABCB11 (ATP binding cassette subfamily B member 11)
- ACHE (acetylcholinesterase (Yt blood group))
- AKT1 (AKT serine/threonine kinase 1)
- APP (amyloid beta precursor protein)
- ATG12 (autophagy related 12)
- ATG7 (autophagy related 7)
- BAG3 (BAG cochaperone 3)
- BAG4 (BAG cochaperone 4)
- BAG6 (BAG cochaperone 6)
- BAX (BCL2 associated X, apoptosis regulator)
- BCL2 (BCL2 apoptosis regulator)
- BCL2L1 (BCL2 like 1)
- BECN1 (beclin 1)
- BID (BH3 interacting domain death agonist)
- BIRC3 (baculoviral IAP repeat containing 3)
- BIRC5 (baculoviral IAP repeat containing 5)
- CASP1 (caspase 1)
- CASP10 (caspase 10)
- CASP2 (caspase 2)
- CASP3 (caspase 3)
- CASP7 (caspase 7)
- CASP8 (caspase 8)
- CASP9 (caspase 9)
- CCR5 (C-C motif chemokine receptor 5)
- CD28 (CD28 molecule)
- CDKN1A (cyclin dependent kinase inhibitor 1A)
- CDKN1B (cyclin dependent kinase inhibitor 1B)
- CGB3 (chorionic gonadotropin subunit beta 3)
- CHRM1 (cholinergic receptor muscarinic 1)
- CHRM2 (cholinergic receptor muscarinic 2)
- CHRM3 (cholinergic receptor muscarinic 3)
- CREB1 (cAMP responsive element binding protein 1)
- CRH (corticotropin releasing hormone)
- CSF2 (colony stimulating factor 2)
- CTNNB1 (catenin beta 1)
- CXCL8 (C-X-C motif chemokine ligand 8)
- CXCR1 (C-X-C motif chemokine receptor 1)
- CXCR4 (C-X-C motif chemokine receptor 4)
- CYP1A1 (cytochrome P450 family 1 subfamily A member 1)
- CYP2A6 (cytochrome P450 family 2 subfamily A member 6)
- EDN1 (endothelin 1)
- EDNRB (endothelin receptor type B)
- EGF (epidermal growth factor)
- EGFR (epidermal growth factor receptor)
- EPO (erythropoietin)
- GFAP (glial fibrillary acidic protein)
- GSTA2 (glutathione S-transferase alpha 2)
- HMOX1 (heme oxygenase 1)
- HR (HR lysine demethylase and nuclear receptor corepressor)
- IGF1 (insulin like growth factor 1)
- IL4 (interleukin 4)
- IL5 (interleukin 5)
- INS (insulin)
- ITGAL (integrin subunit alpha L)
- ITGAM (integrin subunit alpha M)
- ITGB2 (integrin subunit beta 2)
- JUN (Jun proto-oncogene, AP-1 transcription factor subunit)
- MAPK1 (mitogen-activated protein kinase 1)
- MAPK3 (mitogen-activated protein kinase 3)
- MAPT (microtubule associated protein tau)
- MARK1 (microtubule affinity regulating kinase 1)
- MCL1 (MCL1 apoptosis regulator, BCL2 family member)
- MDM2 (MDM2 proto-oncogene)
- MMP9 (matrix metallopeptidase 9)
- MYC (MYC proto-oncogene, bHLH transcription factor)
- NEFL (neurofilament light chain)
- NEFM (neurofilament medium chain)
- NFE2L2 (NFE2 like bZIP transcription factor 2)
- NGF (nerve growth factor)
- NOS2 (nitric oxide synthase 2)
- NPPA (natriuretic peptide A)
- NQO1 (NAD(P)H quinone dehydrogenase 1)
- NTF3 (neurotrophin 3)
- NTS (neurotensin)
- PARP1 (poly(ADP-ribose) polymerase 1)
- PPARGC1A (PPARG coactivator 1 alpha)
- PPP2R2B (protein phosphatase 2 regulatory subunit Bbeta)
- PPP3CA (protein phosphatase 3 catalytic subunit alpha)
- PRDX1 (peroxiredoxin 1)
- PRKCA (protein kinase C alpha)
- PRKCD (protein kinase C delta)
- PSEN2 (presenilin 2)
- RELA (RELA proto-oncogene, NF-kB subunit)
- RET (ret proto-oncogene)
- SDHB (succinate dehydrogenase complex iron sulfur subunit B)
- SIRT1 (sirtuin 1)
- SLC12A5 (solute carrier family 12 member 5)
- SLC1A1 (solute carrier family 1 member 1)
- SLC22A9 (solute carrier family 22 member 9)
- SLC5A6 (solute carrier family 5 member 6)
- SNCA (synuclein alpha)
- SOD2 (superoxide dismutase 2)
- SPTAN1 (spectrin alpha, non-erythrocytic 1)
- STAT3 (signal transducer and activator of transcription 3)
- SYNCRIP (synaptotagmin binding cytoplasmic RNA interacting protein)
- TJP1 (tight junction protein 1)
- TNF (tumor necrosis factor)
- TNFRSF4 (TNF receptor superfamily member 4)
- TP53 (tumor protein p53)
- VDAC1 (voltage dependent anion channel 1)
- VDR (vitamin D receptor)
- VEGFA (vascular endothelial growth factor A)
- VIM (vimentin)
- WT1 (WT1 transcription factor)

Gene set: Staurosporine
An indolocarbazole alkaloid that has formula C28H26N4O3. (Chemical Entities of Biological Interest Ontology, CHEBI_15738)
Link: http://ctdbase.org/detail.go?type=chem&acc=D019311
